# high-density lipoprotein particle clearance

Organism: Rattus norvegicus
Source: Gene Ontology annotations
Aspect: biological process
Evidence codes: IBA biological aspect of ancestor; ISO sequence orthology; ISS sequence or structural similarity

The process in which a high-density lipoprotein particle is removed from the blood via receptor-mediated endocytosis and its constituent parts degraded.

Genes annotated directly (6):
- Apom (apolipoprotein M): involved in, IBA; ISO
- Apoa2 (apolipoprotein A2): involved in, ISO
- Apoc2 (apolipoprotein C2): involved in, IBA; ISO
- Scarb1 (scavenger receptor class B, member 1): involved in, ISS; ISO
- Apoe (apolipoprotein E): involved in, ISO
- Ldlr (low density lipoprotein receptor): involved in, ISO

Identifier: GO:0034384
Synonyms: HDL clearance
Parent terms: is a plasma lipoprotein particle clearance
